hsa-miR-3117-3p
Homo sapiens, DIANA-TarBase v9

Targets supported by Chimeric fragments (1):
RNF168

Targets supported by HITS-CLIP (239):
ABLIM1, ACYP1, ADAM23, AGT, AIMP2, AMFR, ANP32E, AP2B1, AP5M1, APBB1, ARHGAP35, ARHGEF7, ARID1A, ARL6IP5, ASB8, ATMIN, ATP6V1H, ATXN2L, BIRC2, BRAF, BRWD3, BTF3L4, C2CD5, CADM2, CAMK2A,
CAMSAP2, CAND1, CCND2, CCNT2, CDC42BPB, CDKL5, CELSR2, CEP170, CLIP2, CLTC, COL1A2, COL3A1, CRIM1, CRY1, CTNNB1, CTNND2, DENND5B, DHX15, DOP1A, DPP8, DYNC1H1, DYRK1A, ECPAS, EFEMP1, EHBP1,
ELAVL2, ELAVL3, ELP2, ENPP2, ENSG00000282034, EPAS1, EPHA3, ERBIN, ETF1, EXOC1, EYA4, EZH1, FAT1, FAT3, FBN1, FBN2, FBXO3, FBXO33, FILIP1L, FMC1-LUC7L2, FN1, FNBP1, FZD3, GAB2, GABRB2,
GAPVD1, GNB5, GPM6B, GPR37, GRB2, GRIN1, GSN, GSS, GSTP1, GUCY1A2, H4C3, HK1, HNRNPA2B1, HNRNPA3, HNRNPH1, HSPA2, HSPG2, HUWE1, IARS1, IFIH1, IFT172, IGF1R, IGFBP4, ILF3, IP6K1,
IRS2, ITFG1, JAZF1, JMY, KAT6A, KAT7, KBTBD2, KCNH8, KCNJ9, KLHDC10, KMT2A, KPNB1, LIN7C, LRRC7, LUC7L2, LUC7L3, MACF1, MADD, MAN2C1, MAP2, MAP2K3, MAP2K4, MAPK14, MBD1, MBNL2,
MEF2A, MEF2C, MICAL2, MLLT11, MT-CO1, MTCL2, MYC, MYO10, MYO1B, NACA, NCOA3, NEDD8, NEGR1, NEXMIF, NMT1, NOVA1, NR2C2, OAZ2, PAAF1, PCDHB7, PEDS1-UBE2V1, PGM2L1, PHF14, PLOD2, PNMA1,
PPP1R13B, PREB, PRKDC, PRRC2C, RAB6A, RAD54L2, RAI14, RALA, RAPGEF4, RB1CC1, RBFOX2, RCHY1, REEP1, RGPD5, RHOB, RICTOR, RIF1, RIMS2, RPL15, RPS6KB1, RTN1, SAAL1, SAR1A, SBF2, SERPINH1,
SF3B3, SF3B4, SLC20A1, SLC25A46, SLC30A1, SLC32A1, SLC60A1, SLMAP, SMARCA4, SMURF1, SNRNP200, SORBS2, SORL1, SOX6, SPG21, SPTBN1, SRCAP, SRP54, SRSF4, SSH1, STAG1, STAU2, SYNCRIP, SYNE1, SYT1,
SYT11, TAF1B, TGFBR1, TIGD1, TIMM21, TLE3, TMEM144, TMPO, TMTC2, TNRC6B, TRIM33, TRIM44, TUG1, TULP3, TXNL1, TXNRD1, UBE2O, UBE2QL1, UBE2V1, UBR4, USP15, USP47, VDAC3, VIRMA, VWF,
WAC, WASHC4, WDR6, WNK1, YTHDF1, YTHDF2, YWHAB, ZBTB18, ZFHX4, ZFYVE9, ZNF281, ZNF609, ZNF664, ZZEF1

Targets supported by HITS-CLIP, PAR-CLIP (2):
MAP1B, SON

Targets supported by PAR-CLIP (11):
MYO5C, RBBP6, SYNE3, ABHD16A, TMEM127, GID4, SMTN, NAA50, ARL5B, PSMD10, USH2A
